Compound: tubocurarine
Species: Homo sapiens
Database: DSigDB
Evidence: approved drug, PubChem bioassay activity

Targets (2):
- PLCG1 (phospholipase C gamma 1)
- SLC47A1 (solute carrier family 47 member 1): IC50 9.4 uM
